Disease: Chronic Neutrophilic Leukemia
Species: Homo sapiens
Database: DisGeNET, all sources
UMLS: C0023481
Class: Neoplastic Process

Score 0.3 or more (1):
CSF3R

Score below 0.1, mostly text-mined (15):
BCR, SETBP1, ABL1, JAK2, CSF3, ASXL1, BIRC3, CALR, CEL, IFNA2, JAK1, MTTP, MAP2K1, SGCA, SOAT1
